Gene list: protein serine/threonine kinase activity (GO:0004674)
Species: Caenorhabditis elegans
Database: WormEnrichr library GO Molecular Function 2018
Set type: genes annotated to a Gene Ontology molecular function

Genes (249):
tpa-1 kin-19 akt-2 kin-20 F38E1.3 pkc-2 Y73B6A.1 cdk-11.1 flr-4 F52B5.2 C56C10.6 rsks-1 B0198.3 unc-43 gtf-2H3 csnk-1 W03G9.5 cdk-14 K08H2.5 W09C3.1 hasp-2 gsk-3 pmk-3 akt-1 vps-15
pik-1 F25F2.1 pek-1 aak-2 strd-1 K02E10.7 air-1 lit-1 wnk-1 K04C1.5 C05C12.1 mtk-1 sek-6 prk-1 C50H2.7 B0218.5 pat-4 tag-191 Y43D4A.6 nimk-1 cdk-2 Y48B6A.10 sma-6 par-4 gck-2
cdk-12 VY10G11R.1 spe-6 Y47G6A.13 C34B2.3 plk-1 mig-15 R10D12.10 K06H7.8 W04B5.5 mes-1 hpo-11 C04G2.10 C09D4.3 dyf-18 F23C8.8 B0207.7 mbk-2 sek-3 F35C11.3 C26E6.1 par-1 mek-2 M7.7 F53C3.1
mop-25.2 ttbk-2.2 nsy-1 C27D8.1 Y39G8B.5 C08F8.6 cdk-1 Y69F12A.1 chkr-2 cdk-8 pkn-1 pct-1 ZC581.2 unc-22 phkg-1 mps-1 T09B4.7 mak-1 mom-4 unc-82 C38C3.4 let-502 F59E12.15 F39F10.2 mnk-1
mek-1 spk-1 T05C12.1 R02C2.1 pink-1 ZK507.1 sax-1 W02B12.12 taf-1 aak-1 dapk-1 prpf-4 gck-1 H05L14.1 chk-2 F36H12.9 K09E4.1 Y39G8C.2 chk-1 C55C3.8 F39F10.3 ire-1 T19D12.5 wts-1 F22F1.2
pig-1 ikke-1 C55B7.10 ZK354.2 sek-4 kin-33 C01C4.3 ZK666.8 ttbk-8.2 gtf-2H4 cst-1 sek-1 mlck-1 sad-1 F59A6.4 cmk-1 F41G3.5 T15B12.2 daf-4 max-2 F14H3.12 ttbk-2.1 C44C10.7 pkc-1 aakb-2
cdkl-1 lin-45 C28A5.6 C50F4.10 Y38E10A.8 zyg-8 ZK507.3 pak-2 zyg-1 C56G2.5 kgb-1 mop-25.1 vrk-1 ZK354.6 sgk-1 R13H9.6 dkf-1 M05D6.1 tag-344 Y60A3A.16 F26A1.3 pmk-1 jkk-1 air-2 kin-18
sek-5 ckk-1 kin-35 prk-2 W06F12.3 mkk-4 Y105C5A.24 T05A7.6 gck-4 F22H10.1 rskn-1 xpd-1 K11C4.1 dkf-2 mpk-1 pdk-1 cdk-4 D2024.1 D2045.5 T11F8.4 F28C10.3 ZK596.2 cst-2 Y65B4A.9 pkc-3
aakb-1 riok-3 pak-1 dyf-5 zak-1 kin-4 ttbk-8.1 gtf-2H1 spe-55 Y71F9AL.2 cdk-9 txt-2 cdk-7 cdk-5 F52C12.6 gcn-2 gakh-1 wee-1.3 M03C11.1 F16B12.7 unc-51 C06E4.5 gck-3 F26A1.4 C27D6.11
kin-29 smg-1 kin-34 ZK524.4 E02H4.6 hasp-1 xpb-1 C49C8.1 tlk-1 R04A9.7 cdc-7 mop-25.3 ZC373.3 Y38H8A.4 F33D11.7 sel-5 prde-1 mak-2 cdk-11.2 ZK177.2 C14A4.13 famk-1 C03C10.2 kin-3
